Organism: Mus musculus
Source: RegNetwork

Targets (264):
Bcl7a, Dusp3, Hspa2, Eln, Klhl13, Creld1, Epha7, Samd12, Kdm3b, Taf12, Kcnc3, Stim2, Timeless, Gnai1, Nhlh1, Ankrd46, Gpm6b, Septin10, Aff4, Gmeb1, Rnf215, Adam11, Epha3, Tlcd1, Rcc2,
Entpd7, Fat2, Parp16, Cenpt, Ano2, Serf1, Ppp3cc, St8sia2, Pafah1b1, Tfdp2, Hey1, Sos1, Ptbp2, Sbno1, Il21r, Lmod2, Tgfbi, Rab9, Procr, Zfhx4, Lgalsl, Mycn, Ntng1, Adamts3, Cnot9,
Rimklb, Spag11a, Tinag, Onecut2, Adcy1, Ppp4r3a, Jph3, Phf8, Rint1, Hnrnpf, Adamts13, Basp1, Cps1, Drd1, Hdhd2, Psmd11, Ptges3, Tle4, Otud4, Ttc39b, Dync1i2, Crispld1, Adam23, Scn2a, Ldha,
Tbl1xr1, Ipo11, Taok1, Igsf9, Cdh5, 9330159F19Rik, Ptprf, Grina, Dedd, Papola, Lhx4, Rai2, Nefm, Herc4, Fnbp1, Zic4, Elavl2, Lst1, Tbx19, Map1lc3a, Fos, Wsb2, Timm8a1, BC055324, Clca1,
Lcor, Grm5, Gphb5, Hnrnpdl, Srgap3, Shprh, Sec11a, Rai14, Farsb, Stag1, Gap43, Dgcr2, Nr1d2, Cldn11, Smad6, Eml6, Mucl3, Parl, Kdm7a, Scn2b, Tnf, Eif4e2, Tulp4, Srsf3, Jade1,
Kbtbd2, BC018242, Foxp2, Ypel3, Nono, Dapk1, Rab30, Zc3h12c, Arf3, Fnbp1l, Psma1, Actn1, Plcb4, Ppp2r5e, Pros1, BC051142, Crisp4, Aftph, Mrpl51, Hoxd10, Gan, Dgkk, Adora3, Mfsd2a, Esrrg,
Hes5, Psd3, Cldn12, Ndp, Kcnc2, Nfkbib, Slc37a2, Agps, Nrbf2, Nbea, Ep300, Afg3l1, Tmem151b, Tmem26, Cpeb2, Igsf1, Sfmbt2, Syne2, Lgr5, Tet3, St3gal3, Wtap, Fubp1, Ap4e1, Galnt14,
Timcc, Fbn2, Zfp142, Acrbp, Mef2a, Ube2e2, Tgfb3, Ryk, Lin7c, Fnta, Eif4e, Cux1, Rbm39, Rbm19, Tshz3, Zmym4, Insr, Ubac2, Stau2, Phox2b, Megf11, Tsen2, Etf1, Luzp1, Adra1b,
Eefsec, Adcy2, Zfp503, BC057079, Unc5d, Ahr, Ube2h, Enpp2, Sema3c, Slc9a1, Gria1, Pdzd2, Rbms1, Pld3, Nxt2, Gtf2h1, Zranb2, Agap3, Tmem65, Vxn, Odz2, Kras, Prl, Zmynd8, Vma22,
Fzd4, Tmem198, Sesn1, Tjp1, Dlgap2, Lrrk1, Slc33a2, Abi3, Paip2, Rph3a, Prmt2, Rela, Enpep, Ncoa4, Slc32a1, Arpp21, Hspb2, Rgs8, Mstn, Fam32a, Zfp367, L2hgdh, Tbc1d17, Csde1, Atl1,
Rnf38, C130073F10Rik, Dcun1d5, Jag2, Ndufa6, Dclk1, Gnaq, Ercc8, Slitrk5, St8sia3, Opalin, Galc, Pou4f1, Slc8a2

Regulator: mmu-miR-501-3p
